# PMC9307778-41467 2022 31919 MOESM8 ESM.xlsx-CRISPRI SCREEN FDR0 1 SE Down-Unnamed 7

Organism: Homo sapiens
Source: Enrichr library Rummagene signatures
Set type: gene sets mined from supplementary tables of open-access papers
Resource: https://rummagene.com/

Labelled down (25):
- NFIL3 (nuclear factor, interleukin 3 regulated)
- OTULINL (OTU deubiquitinase with linear linkage specificity like)
- SAA2 (serum amyloid A2)
- EYA4 (EYA transcriptional coactivator and phosphatase 4)
- DNAJC14 (DnaJ heat shock protein family (Hsp40) member C14)
- SERPINB8 (serpin family B member 8)
- SAA1 (serum amyloid A1)
- CCDC137 (coiled-coil domain containing 137)
- RASD1 (ras related dexamethasone induced 1)
- PDZK1IP1 (PDZK1 interacting protein 1)
- THAP3 (THAP domain containing 3)
- SCPEP1 (serine carboxypeptidase 1)
- CYP1B1 (cytochrome P450 family 1 subfamily B member 1)
- NEDD9 (neural precursor cell expressed, developmentally down-regulated 9)
- AMMECR1L (AMMECR1 like)
- NAGA (alpha-N-acetylgalactosaminidase)
- SLC40A1 (solute carrier family 40 member 1)
- ZNF76 (zinc finger protein 76)
- CFB (complement factor B)
- KLRG2 (killer cell lectin like receptor G2)
- BCORL1 (BCL6 corepressor like 1)
- VIT (vitrin)
- ITGA2 (integrin subunit alpha 2)
- CLK1 (CDC like kinase 1)
- PAPOLG (poly(A) polymerase gamma)

Study: PMC9307778
